Compound: PD145101
Species: Homo sapiens
Database: Probes & Drugs

Targets (6):
- KMT2A (lysine methyltransferase 2A): biochemical pActivity 4.4
- MCL1 (MCL1 apoptosis regulator, BCL2 family member): biochemical pActivity 5.63
- L3MBTL1 (L3MBTL histone methyl-lysine binding protein 1): biochemical pActivity 5.4
- GAA (alpha glucosidase): biochemical pActivity 4.3
- RORC (RAR related orphan receptor C): biochemical pActivity 6.4
- MEN1 (menin 1): biochemical pActivity 4.4
